decreased white fat cell size
Mus musculus, Mouse Genome Informatics, Mammalian Phenotype annotations of single-gene genotypes

reduction in the size of fat cells with light coloration and few mitochondria

Identifier: MP:0009133
Synonyms: decreased white adipocyte size; decreased white lipocyte size; reduced white adipocyte size; reduced white fate cell size; reduced white lipocyte size; white adipocyte hypotrophy
Parent terms: is a abnormal white fat cell size; is a decreased fat cell size

Genes whose perturbation gives this phenotype (68):
- Lncenc1 (long non-coding RNA, embryonic stem cells expressed 1): Lncenc1<em1Smoc>/Lncenc1<em1Smoc> PMID:33059001
- Foxa3 (forkhead box A3): Foxa3<tm1Khk>/Foxa3<tm1Khk> PMID:25225406
- Samd4 (sterile alpha motif domain containing 4): Samd4<m1Btlr>/Samd4<m1Btlr> PMID:24799716
- Tgfb1 (transforming growth factor, beta 1): Tgfb1<tm1(Tgfb3)Kul>/Tgfb1<tm1(Tgfb3)Kul> PMID:24056369
- Foxo6 (forkhead box O6): Foxo6<tm1(KOMP)Vlcg>/Foxo6<tm1(KOMP)Vlcg> PMID:25944898
- Agpat2 (1-acylglycerol-3-phosphate O-acyltransferase 2): Agpat2<Gt(OST438470)Lex>/Agpat2<Gt(OST438470)Lex> PMID:21051554
- Mir22 (microRNA 22): Mir22<tm1Boet>/Mir22<tm1Boet> PMID:28314781
- Nr2c2 (nuclear receptor subfamily 2, group C, member 2): Nr2c2<tm1Amj>/Nr2c2<tm1Amj> PMID:20864514
- Rapgef3 (Rap guanine nucleotide exchange factor (GEF) 3): Rapgef3<tm1.1Chen>/Rapgef3<tm1.1Chen> PMID:23263987
- Arrdc3 (arrestin domain containing 3): Arrdc3<Gt(CSE151)Byg>/Arrdc3<Gt(CSE151)Byg> PMID:21982743
- Ccny (cyclin Y): Ccny<tm1.1Smoc>/Ccny<tm1.1Smoc> PMID:26161966
- Nr1h4 (nuclear receptor subfamily 1, group H, member 4): Nr1h4<tm1.1Mbj>/Nr1h4<tm1.1Mbj> PMID:23700488
- Cnot3 (CCR4-NOT transcription complex, subunit 3): Cnot3<tm1.1Tya>/Cnot3<+> PMID:21897366
- Ncor2 (nuclear receptor co-repressor 2): Ncor2<Gt(RRM275)Byg>/Ncor2<+> PMID:20371609
- Abhd6 (abhydrolase domain containing 6): Abhd6<tm1a(EUCOMM)Hmgu>/Abhd6<tm1a(EUCOMM)Hmgu> PMID:26997277
- Agtr2 (angiotensin II receptor, type 2): Agtr2<tm1Tin>/Y PMID:15793237
- Maf1 (MAF1 homolog, negative regulator of RNA polymerase III): Maf1<tm1.1Lnh>/Maf1<tm1.1Lnh> PMID:25934505
- Mir378a (microRNA 378a): Mir378a<tm1.1Eno>/Mir378a<tm1.1Eno> PMID:22949648
- Pparg (peroxisome proliferator activated receptor gamma): Pparg<tm1Yec>/Pparg<tm1Yec> PMID:15249658; Pparg<tm1Lja>/Pparg<+> PMID:15716267
- Fmo5 (flavin containing monooxygenase 5): Fmo5<tm1Eshe>/Fmo5<tm1Eshe> PMID:26049045
- Pck1 (phosphoenolpyruvate carboxykinase 1, cytosolic): Pck1<tm1.1Lre>/Pck1<tm1.1Lre> PMID:11792850
- Alkal2 (ALK and LTK ligand 2): Alkal2<tm1Schl>/Alkal2<tm1Schl> PMID:35412887; Alkal2<tm1a(EUCOMM)Hmgu>/Alkal2<tm1a(EUCOMM)Hmgu> PMID:35412887
- Cidea (cell death-inducing DNA fragmentation factor, alpha subunit-like effector A): Cidea<tm1Pli>/Cidea<tm1Pli> PMID:24636991
- Enpp1 (ectonucleotide pyrophosphatase/phosphodiesterase 1): Enpp1<ttw-Ham>/Enpp1<ttw-Ham> PMID:24770645
- Sra1 (steroid receptor RNA activator 1): Sra1<tm1a(EUCOMM)Hmgu>/Sra1<tm1a(EUCOMM)Hmgu> PMID:24675075
- Sertad2 (SERTA domain containing 2): Sertad2<Gt(OST98734)Lex>/Sertad2<Gt(OST98734)Lex> PMID:23291629
- Nos3 (nitric oxide synthase 3, endothelial cell): Nos3<tm3.1Plh>/Nos3<tm3.1Plh> PMID:23291238
- Ncoa3 (nuclear receptor coactivator 3): Ncoa3<tm1Jxu>/Ncoa3<tm1Jxu> PMID:17098861
- Phf2 (PHD finger protein 2): Phf2<tm1.1Yima>/Phf2<tm1.1Yima> PMID:23274892
- Esrra (estrogen related receptor, alpha): Esrra<tm1Vgi>/Esrra<tm1Vgi> PMID:14585956
- Ccdc92 (coiled-coil domain containing 92): Ccdc92<tm1a(KOMP)Mbp>/Ccdc92<tm1a(KOMP)Mbp> PMID:36594018
- Mfsd2a (MFSD2 lysolipid transporter A, lysophospholipid): Mfsd2a<tm1Dls>/Mfsd2a<tm1Dls> PMID:23209793
- Fam13a (family with sequence similarity 13, member A): Fam13a<tm1e(KOMP)Wtsi>/Fam13a<tm1e(KOMP)Wtsi> PMID:29386390
- Asap1 (ArfGAP with SH3 domain, ankyrin repeat and PH domain1): Asap1<Gt(RRS873)Byg>/Asap1<Gt(RRS873)Byg> PMID:31246957
- Creb3 (cAMP responsive element binding protein 3): Creb3<Gt1Mbac>/Creb3<+> PMID:35637262
- Lnpep (leucyl/cystinyl aminopeptidase): Lnpep<tm1Ske>/Lnpep<tm1Ske> PMID:25534853
- Lgals12 (lectin, galactose binding, soluble 12): Lgals12<tm1Ftl>/Lgals12<tm1Ftl> PMID:21969596
- Adgra1 (adhesion G protein-coupled receptor A1): Adgra1<tm1.1Zgwg>/Adgra1<tm1.1Zgwg> PMID:33824276
- Sprtn (SprT-like N-terminal domain): Sprtn<tm1Yjm>/Sprtn<tm1Yjm> PMID:25501849
- Ncor1 (nuclear receptor co-repressor 1): Ncor1<tm1Laz>/Ncor1<tm1Laz> PMID:19037247
- Apmap (adipocyte plasma membrane associated protein): Apmap<tm1.2Jgbs>/Apmap<tm1.2Jgbs> PMID:28559441
- Apol6 (apolipoprotein L 6): Apol6<em1Hsul>/Apol6<em1Hsul> PMID:38167864
- Bscl2 (BSCL2 lipid droplet biogenesis associated, seipin): Bscl2<tm1.1Lchan>/Bscl2<tm1.1Lchan> PMID:22269949
- Npr3 (natriuretic peptide receptor 3): Npr3<tm1Unc>/Npr3<tm1Unc> PMID:22307324
- G0s2 (G0/G1 switch gene 2): G0s2<tm1(KOMP)Vlcg>/G0s2<tm1(KOMP)Vlcg> PMID:24583640; G0s2<tm1Jgte>/G0s2<tm1Jgte> PMID:25381555
- Lyplal1 (lysophospholipase-like 1): Lyplal1<em1Espel>/Lyplal1<em1Espel> PMID:36748836
- Epg5 (ectopic P-granules 5 autophagy tethering factor): Epg5<tm1Ygz>/Epg5<tm1Ygz> PMID:23479740
- Fto (FTO alpha-ketoglutarate dependent dioxygenase): Fto<tm1Urt>/Fto<tm1Urt> PMID:19234441
- Zfp516 (zinc finger protein 516): Zfp516<Gt(A044B05)Wrst>/Zfp516<Gt(A044B05)Wrst> PMID:25578880
- Plin1 (perilipin 1): Plin1<tm1Chan>/Plin1<tm1Chan> PMID:11101849
- Mirc54: Mirc54<tm1.1Syu>/Mirc54<tm1.1Syu> PMID:34527673
- Bmal1 (basic helix-loop-helix ARNT like 1): Bmal1<tm1.2Shbi>/Bmal1<tm1.2Shbi> PMID:21966465
- Rbl1 (RB transcriptional corepressor like 1): Rbl1<tm1Mru>/Rbl1<tm1Mru> PMID:16271529
- Zbtb22 (zinc finger and BTB domain containing 22): Zbtb22<em1Yga>/Zbtb22<em1Yga> PMID:37154299
- Trib1 (tribbles pseudokinase 1): Trib1<tm1Aki>/Trib1<tm1Aki> PMID:23515163
- Cmklr2 (chemerin chemokine-like receptor 2): Cmklr2<tm1.1Dgen>/Cmklr2<tm1.1Dgen> PMID:29793502
- Pik3r1 (phosphoinositide-3-kinase regulatory subunit 1): Pik3r1<tm1.1Geno>/Pik3r1<+> PMID:26974159
- Adcy3 (adenylate cyclase 3): Adcy3<Jll>/Adcy3<+> PMID:25329148
- Mpzl3 (myelin protein zero-like 3): Mpzl3<tm1(KOMP)Mbp>/Mpzl3<tm1(KOMP)Mbp> PMID:24531688
- Fgf21 (fibroblast growth factor 21): Fgf21<tm1Nit>/Fgf21<tm1Nit> PMID:19589869
- Crtc3 (CREB regulated transcription coactivator 3): Crtc3<tm1Mmy>/Crtc3<tm1Mmy> PMID:21164481
- Clstn3 (calsyntenin 3): Clstn3<tm1b(EUCOMM)Hmgu>/Clstn3<tm1b(EUCOMM)Hmgu> PMID:32382066
- Arv1 (ARV1 homolog, fatty acid homeostasis modulator): Arv1<tm1.2Radr>/Arv1<tm1.2Radr> PMID:26479315
- Eprs1 (glutamyl-prolyl-tRNA synthetase 1): Eprs1<tm1.1Xen>/Eprs1<tm1.1Xen> PMID:28178239
- Hif1an (hypoxia-inducible factor 1, alpha subunit inhibitor): Hif1an<tm1.2Rsjo>/Hif1an<tm1.2Rsjo> PMID:20399150
- Or12d17 (olfactory receptor family 12 subfamily D member 17): Or12d17<em1Cya>/Or12d17<em1Cya> PMID:35108512
- Ccdc3 (coiled-coil domain containing 3): Ccdc3<tm1Ish>/Ccdc3<tm1Ish> PMID:25605713
- Plaat3 (phospholipase A and acyltransferase 3): Plaat3<tm1.1Hsul>/Plaat3<tm1.1Hsul> PMID:19136964
